# immunodeficiency 115

Organism: Homo sapiens
Source: Rat Genome Database disease ontology annotations
Evidence codes: IAGP association of genotype and phenotype

A primary immunodeficiency disease that is characterized by the onset of symptoms of immune dysregulation in early infancy and that has material basis in homozygous or compound heterozygous mutation in the RNF31 gene on chromosome 14q11.

Genes annotated directly (1):
- RNF31 (ring finger protein 31): IAGP from ClinVar; IAGP from OMIM; IAGP from ClinVar PMID:17576681; 2 more

Identifier: DOID:0061081
Synonyms: IMD115; immunodeficiency 115 with autoinflammation
Parent terms: is a autosomal recessive disease; is a Hereditary Autoinflammatory Diseases
